Set: LTC4S
Species: Homo sapiens
Database: Harmonizome dataset Pathway Commons Protein-Protein Interactions
Description: leukotriene C4 synthase. The MAPEG (Membrane Associated Proteins in Eicosanoid and Glutathione metabolism) family includes a number of human proteins, several of which are involved the production of leukotrienes. This gene encodes an enzyme that catalyzes the first step in the biosynthesis of cysteinyl leukotrienes, potent biological compounds derived from arachidonic acid. Leukotrienes have been implicated as mediators of anaphylaxis and inflammatory conditions such as human bronchial asthma. This protein localizes to the nuclear envelope and adjacent endoplasmic reticulum. [provided by RefSeq, Jul 2008] (NCBI Entrez Gene Database, 4056)
Link: http://www.ncbi.nlm.nih.gov/gene/4056
Set type: interacting protein
Association: protein-protein associations from low-throughput or high-throughput protein-protein interaction data
Measurement: association by data aggregation

Genes (3):
- ALOX5 (arachidonate 5-lipoxygenase)
- ALOX5AP (arachidonate 5-lipoxygenase activating protein)
- MGST1 (microsomal glutathione S-transferase 1)
